Organism: Homo sapiens
Source: miEAA, GO Annotations indirect mature

microRNAs (368):
hsa-miR-218-5p, hsa-miR-4330, hsa-miR-3908, hsa-miR-6127, hsa-miR-30d-5p, hsa-miR-6504-3p, hsa-miR-323a-3p, hsa-miR-6752-5p, hsa-miR-3622b-5p, hsa-miR-98-5p, hsa-miR-6858-3p, hsa-miR-6891-3p, hsa-let-7b-5p, hsa-miR-3612, hsa-miR-107, hsa-miR-30a-5p, hsa-miR-3689b-3p, hsa-miR-6883-5p, hsa-miR-6809-3p, hsa-miR-6808-5p, hsa-miR-6089, hsa-miR-153-3p, hsa-miR-3135b, hsa-miR-30b-3p, hsa-let-7a-5p,
hsa-miR-149-3p, hsa-miR-6849-3p, hsa-miR-4768-5p, hsa-miR-34a-5p, hsa-miR-619-5p, hsa-miR-4468, hsa-miR-518a-5p, hsa-miR-4664-5p, hsa-miR-491-5p, hsa-miR-6763-5p, hsa-miR-195-5p, hsa-miR-4524a-5p, hsa-miR-6516-5p, hsa-miR-650, hsa-miR-877-3p, hsa-miR-542-3p, hsa-miR-93-3p, hsa-miR-624-3p, hsa-miR-5011-3p, hsa-miR-4713-5p, hsa-miR-320a-3p, hsa-miR-4668-5p, hsa-miR-199b-5p, hsa-miR-548ai, hsa-miR-1262,
hsa-miR-24-3p, hsa-miR-548c-3p, hsa-miR-221-3p, hsa-miR-1825, hsa-miR-3123, hsa-miR-5694, hsa-miR-483-3p, hsa-miR-374c-5p, hsa-miR-525-5p, hsa-miR-1913, hsa-miR-3919, hsa-miR-2278, hsa-miR-203a-3p, hsa-miR-4722-3p, hsa-miR-454-3p, hsa-miR-513c-3p, hsa-miR-4522, hsa-miR-18a-3p, hsa-miR-6838-5p, hsa-miR-1260b, hsa-miR-6799-5p, hsa-miR-204-3p, hsa-miR-532-3p, hsa-miR-759, hsa-miR-7703,
hsa-miR-10a-5p, hsa-miR-6780a-5p, hsa-miR-3666, hsa-miR-4715-3p, hsa-miR-193b-3p, hsa-miR-130a-3p, hsa-miR-570-5p, hsa-miR-4438, hsa-miR-448, hsa-miR-7976, hsa-miR-6797-5p, hsa-miR-3689d, hsa-miR-627-3p, hsa-miR-326, hsa-miR-6842-5p, hsa-miR-937-5p, hsa-miR-545-3p, hsa-miR-6861-5p, hsa-miR-590-3p, hsa-miR-4672, hsa-miR-4714-5p, hsa-miR-1225-5p, hsa-miR-873-3p, hsa-miR-93-5p, hsa-miR-4537,
hsa-miR-874-3p, hsa-miR-3672, hsa-miR-26a-5p, hsa-miR-6768-5p, hsa-miR-661, hsa-miR-2681-5p, hsa-miR-342-5p, hsa-miR-33b-5p, hsa-miR-24-1-5p, hsa-miR-424-5p, hsa-miR-6499-5p, hsa-miR-301b-3p, hsa-miR-378a-3p, hsa-miR-670-5p, hsa-miR-527, hsa-miR-935, hsa-miR-149-5p, hsa-miR-15b-5p, hsa-miR-7702, hsa-miR-6501-3p, hsa-miR-6892-5p, hsa-miR-6787-3p, hsa-miR-23a-3p, hsa-miR-6719-3p, hsa-miR-5579-5p,
hsa-miR-4649-3p, hsa-miR-513a-3p, hsa-miR-6129, hsa-miR-30d-3p, hsa-miR-6511a-5p, hsa-miR-3606-3p, hsa-miR-6814-5p, hsa-miR-1277-5p, hsa-miR-5582-5p, hsa-miR-510-3p, hsa-miR-3942-5p, hsa-miR-665, hsa-miR-4722-5p, hsa-miR-125a-5p, hsa-miR-6720-5p, hsa-miR-6752-3p, hsa-miR-96-5p, hsa-miR-19a-3p, hsa-miR-216b-3p, hsa-miR-522-3p, hsa-miR-4282, hsa-miR-4731-3p, hsa-miR-5002-5p, hsa-miR-548aw, hsa-miR-5580-3p,
hsa-miR-4767, hsa-miR-3652, hsa-miR-330-3p, hsa-miR-4510, hsa-miR-1321, hsa-miR-4695-5p, hsa-miR-6736-3p, hsa-miR-548t-5p, hsa-miR-4319, hsa-miR-3689c, hsa-miR-1304-3p, hsa-miR-3064-3p, hsa-miR-6736-5p, hsa-miR-6757-3p, hsa-miR-103a-3p, hsa-miR-4662a-5p, hsa-miR-5089-5p, hsa-miR-4314, hsa-miR-4646-5p, hsa-miR-24-2-5p, hsa-miR-7112-5p, hsa-miR-106b-5p, hsa-miR-492, hsa-miR-320b, hsa-miR-3120-5p,
hsa-miR-3192-5p, hsa-miR-3663-5p, hsa-miR-4793-3p, hsa-miR-30e-5p, hsa-miR-33a-5p, hsa-miR-132-3p, hsa-miR-32-3p, hsa-miR-330-5p, hsa-miR-15a-3p, hsa-miR-6133, hsa-miR-668-3p, hsa-miR-4266, hsa-miR-6785-5p, hsa-miR-508-5p, hsa-miR-580-5p, hsa-miR-5586-3p, hsa-miR-6833-3p, hsa-miR-6888-3p, hsa-miR-3671, hsa-let-7e-5p, hsa-miR-130a-5p, hsa-miR-6134, hsa-miR-7160-5p, hsa-miR-3649, hsa-miR-7157-5p,
hsa-miR-587, hsa-miR-5697, hsa-miR-190a-3p, hsa-miR-92b-3p, hsa-miR-6758-3p, hsa-miR-5689, hsa-miR-335-5p, hsa-miR-92a-2-5p, hsa-miR-3120-3p, hsa-miR-4739, hsa-miR-30c-5p, hsa-miR-1-3p, hsa-miR-940, hsa-miR-4768-3p, hsa-miR-7977, hsa-miR-3680-3p, hsa-miR-1273h-5p, hsa-miR-6072, hsa-miR-505-3p, hsa-miR-150-3p, hsa-miR-302f, hsa-miR-338-5p, hsa-miR-92a-3p, hsa-miR-520f-5p, hsa-miR-146b-3p,
hsa-miR-548at-5p, hsa-miR-6776-5p, hsa-miR-302d-5p, hsa-miR-6799-3p, hsa-miR-106a-3p, hsa-miR-4755-3p, hsa-miR-6771-3p, hsa-miR-25-3p, hsa-miR-5589-5p, hsa-miR-383-3p, hsa-let-7c-5p, hsa-miR-345-3p, hsa-miR-17-5p, hsa-miR-3173-5p, hsa-miR-4801, hsa-miR-4695-3p, hsa-miR-504-3p, hsa-miR-150-5p, hsa-miR-646, hsa-miR-2467-3p, hsa-miR-15a-5p, hsa-miR-6893-5p, hsa-miR-548ba, hsa-miR-6130, hsa-miR-7110-5p,
hsa-miR-548g-5p, hsa-miR-484, hsa-miR-4732-3p, hsa-miR-6851-5p, hsa-miR-381-3p, hsa-miR-140-3p, hsa-miR-124-3p, hsa-miR-122-5p, hsa-miR-503-5p, hsa-miR-377-5p, hsa-miR-3920, hsa-miR-6506-5p, hsa-miR-6512-3p, hsa-miR-432-5p, hsa-miR-8062, hsa-miR-6864-3p, hsa-miR-4295, hsa-miR-655-3p, hsa-miR-589-3p, hsa-miR-20a-5p, hsa-miR-4756-5p, hsa-let-7d-5p, hsa-miR-3180-5p, hsa-miR-5006-5p, hsa-miR-155-5p,
hsa-miR-7106-5p, hsa-miR-16-5p, hsa-miR-5702, hsa-miR-562, hsa-miR-145-5p, hsa-miR-370-3p, hsa-miR-378a-5p, hsa-miR-5011-5p, hsa-miR-181a-5p, hsa-miR-6890-3p, hsa-miR-7151-3p, hsa-miR-6778-3p, hsa-miR-575, hsa-miR-6742-3p, hsa-miR-4524b-5p, hsa-miR-766-3p, hsa-miR-548an, hsa-miR-5008-5p, hsa-miR-224-3p, hsa-miR-3675-3p, hsa-miR-939-5p, hsa-miR-23b-3p, hsa-miR-3664-5p, hsa-miR-6732-5p, hsa-miR-4684-5p,
hsa-miR-5197-5p, hsa-miR-548x-5p, hsa-miR-3689a-3p, hsa-miR-4252, hsa-miR-4703-5p, hsa-miR-301a-3p, hsa-miR-186-3p, hsa-miR-1343-5p, hsa-miR-4701-3p, hsa-miR-3150a-3p, hsa-miR-6825-5p, hsa-miR-497-5p, hsa-miR-2116-3p, hsa-miR-6880-5p, hsa-miR-302b-5p, hsa-miR-4704-3p, hsa-miR-4317, hsa-miR-20b-5p, hsa-miR-548aj-5p, hsa-miR-29a-5p, hsa-miR-4310, hsa-miR-125b-5p, hsa-miR-6086, hsa-miR-19b-3p, hsa-miR-548az-5p,
hsa-miR-548ag, hsa-miR-1910-3p, hsa-miR-199a-5p, hsa-miR-634, hsa-miR-6779-5p, hsa-miR-514a-5p, hsa-miR-4779, hsa-miR-6727-3p, hsa-miR-4797-5p, hsa-miR-6893-3p, hsa-miR-5195-3p, hsa-miR-548f-5p, hsa-miR-130b-3p, hsa-miR-4731-5p, hsa-miR-300, hsa-miR-219b-3p, hsa-miR-7153-3p, hsa-miR-4676-5p, hsa-miR-1180-3p, hsa-miR-32-5p, hsa-miR-1249-5p, hsa-miR-23c, hsa-miR-3606-5p, hsa-miR-7847-3p, hsa-miR-331-3p,
hsa-miR-548n, hsa-miR-4728-5p, hsa-miR-26b-5p, hsa-miR-29b-2-5p, hsa-miR-30b-5p, hsa-miR-367-3p, hsa-miR-520a-5p, hsa-miR-744-5p, hsa-miR-1827, hsa-miR-455-3p, hsa-miR-4430, hsa-miR-324-3p, hsa-miR-519d-3p, hsa-miR-6510-3p, hsa-miR-6499-3p, hsa-miR-3175, hsa-miR-363-3p, hsa-miR-146a-5p

microRNA set: intracellular anatomical structure (GO:0005622)
